Gene set: Bare lymphocyte syndrome
Species: Homo sapiens
Database: Enrichr library Rare Diseases AutoRIF Gene Lists
Set type: genes associated with a disease
Resource: https://amp.pharm.mssm.edu/geneshot/

Genes (101):
ADA, AK2, APC, APCS, ATM, BAD, BAX, BCL2L1, BCR, BTK, C3, CA2, CASP3, CCL2, CCR5, CD14, CD19, CD2, CD27, CD28, CD34, CD38, CD4, CD40, CD44,
CD5, CD7, CD80, CD86, CDKN1A, CIITA, CSF3R, CXCL12, CXCR4, DCLRE1C, DOCK8, EGF, EGFR, ERBB2, FAS, FGF2, FLT3, FOXN1, FOXP3, GAL, GAN, GPI, HLA-A, HLA-B, HP,
ICAM1, IKBKB, IL10, IL15, IL17C, IL2, IL21, IL21R, IL2RG, IL7R, JAK1, JAK2, JAK3, KIT, LIG4, LMO2, MAG, MIA, MSC, MTOR, MYC, NANOG, NOG, NOTCH1, ORAI1,
PCNA, PML, PNP, POMC, PRKDC, PROM1, RAG1, RAG2, REN, RFX5, RFXANK, RFXAP, SCT, SOX2, SRC, STAT1, STAT3, STIM1, TAT, TG, TGFB1, TNF, TPO, XRCC4, XRCC6,
ZAP70
